Organism: Homo sapiens
Source: Enrichr library Jensen COMPARTMENTS
Set type: proteins located in a subcellular compartment
Resource: http://compartments.jensenlab.org/

Genes (61):
FOXG1, SENP3, SMARCB1, SEPTIN4, TOX, SKP1, SUGCT, DLD, MID2, SLC12A7, CDC14A, UBE2I, RAN, TCP1, AMPH, CDC5L, NUP85, RGCC, ANLN, EIF4G2, SEPTIN1, ACE2, SUPV3L1, ITPR1, SEPTIN5,
SSPN, KCNJ6, CD248, PLEK, RAB40AL, FBXW7, MCM4, EXOC1, TBCA, CNMD, CELA3B, EXOC2, SUMO1, SCCPDH, CNOT2, CHFR, CELA1, PABPC1, PTCRA, RBL2, FLI1, MCF2, SEPTIN7, NIM1K, PTPA,
PIK3C3, FMN1, SUMO2, GLE1, CDK1, CDC42, GIN1, CETN3, USH2A, PLK1, WEE1

Gene list: Septin ring
